positive regulation of receptor internalization
Mus musculus, Gene Ontology annotations

Any process that activates or increases the frequency, rate or extent of receptor internalization.

Identifier: GO:0002092
Synonyms: up regulation of receptor internalization; up-regulation of receptor internalization; upregulation of receptor internalization
Parent terms: is a regulation of receptor internalization; is a positive regulation of receptor-mediated endocytosis
Regulates: positively regulates receptor internalization
Child terms with annotated genes: positive regulation of G protein-coupled receptor internalization (4)
Aspect: biological process
Evidence codes: IBA biological aspect of ancestor; IDA direct assay; IEA electronic annotation; IMP mutant phenotype; ISO sequence orthology; ISS sequence or structural similarity

Genes annotated directly (16):
- Fmr1 (fragile X messenger ribonucleoprotein 1): involved in, ISS; ISO
- Syk (spleen tyrosine kinase): involved in, IMP PMID:22078883; IMP PMID:23962979
- Vegfa (vascular endothelial growth factor A): involved in, ISS; IEA; ISO
- Pick1 (protein interacting with C kinase 1): involved in, ISS; IBA; ISO
- Synj2bp (synaptojanin 2 binding protein): involved in, IDA PMID:16648306
- Plcg2 (phospholipase C, gamma 2): involved in, IMP PMID:22078883
- Pard3 (par-3 family cell polarity regulator): involved in, IMP PMID:23354168
- Ahi1 (Abelson helper integration site 1): involved in, IMP (has input Ntrk2) PMID:20956301
- Magi2 (membrane associated guanylate kinase, WW and PDZ domain containing 2): involved in, ISS; ISO
- Dab2 (disabled 2, mitogen-responsive phosphoprotein): involved in, IMP PMID:23354168
- Arrb1 (arrestin, beta 1): involved in, ISS; IEA; ISO
- Cd63 (CD63 antigen): involved in, ISS; IEA; ISO
- Atad1 (ATPase family, AAA domain containing 1): involved in, IMP PMID:21496646
- Drd2 (dopamine receptor D2): involved in, ISO; IEA
- Grem1 (gremlin 1, DAN family BMP antagonist): involved in, IDA (has input Kdr) PMID:20660291
- Arrb2 (arrestin, beta 2): involved in, ISS; ISO; IEA

Genes annotated directly: involved in, ISO (8):
Ap2m1, Dtnbp1, Hamp, Hamp2, Nsf, Ntf3, Plk2, Ptpn5

Genes annotated directly: involved in, IEA; ISO (8):
Angpt1, Egf, Insr, Pcsk9, Sele, Sfrp4, Tbc1d5, Wnt3a

Further genes annotated to more specific terms (4):
Apela, Aplnr, Apln, App
